PMC3411424 F3
Homo sapiens, Enrichr library PFOCR Pathways 2023

Study: PMC3411424
Set type: genes read from a pathway figure of a published paper
Resource: https://pfocr.wikipathways.org/

Genes (9):
APOE, APP, CTNNB1, IL6, MAPT, MTOR, NGFR, TIMP1, TLR4
